Organism: Homo sapiens
Source: Enrichr library PFOCR Pathways 2023
Set type: genes read from a pathway figure of a published paper
Resource: https://pfocr.wikipathways.org/

Genes (29):
AKT1, AKT2, ATM, ATR, AURKB, BIRC5, BRAF, BRCA1, BRCA2, CCNB1, CCNB1-PS, CCND1, CCND2, CCNE1, CDC25B, CDKN2A, CHEK2, EMSY, FANCD2, FOXM1, KRAS, MMUT, NF1, PIK3CA, PLK1,
PTEN, RAD51, RB1, TP53

Gene list: PMC5677022 F3
Study: PMC5677022
